Organism: Homo sapiens
Source: SynGO

Annotated genes (2):
- NRXN1 (neurexin 1): PMID 26213384 (cultneuron, generic, knockout, overexpression)
- PAK1 (p21 (RAC1) activated kinase 1): PMID 27296803 (intacttissue, cultneuron, confocal, patchclamp, wb, generic, knockout, antagonist)

Synaptic term: regulation of trans-synaptic signaling by endocannabinoid, modulating synaptic transmission
GO term: GO:0150036
